Organism: Rattus norvegicus
Source: Gene Ontology annotations
Aspect: biological process
Evidence codes: IBA biological aspect of ancestor; IDA direct assay; IEA electronic annotation; ISO sequence orthology; ISS sequence or structural similarity

Genes annotated directly (7):
- Plb1 (phospholipase B1): involved in, IDA PMID:9442064; IDA PMID:9442065
- Gdpd3 (glycerophosphodiester phosphodiesterase domain containing 3): involved in, ISO
- Pla2g15 (phospholipase A2, group XV): involved in, ISS; IEA; ISO
- Enpp2 (ectonucleotide pyrophosphatase/phosphodiesterase 2): involved in, IDA PMID:21240271; IBA; IEA; ISO
- Pla2g10 (phospholipase A2, group X): involved in, ISO
- Pnpla8 (patatin like domain 8, phospholipase A2): involved in, ISO
- Pla2g7 (phospholipase A2 group VII): involved in, IEA; ISO

Genes annotated directly: involved in, ISS; ISO (5):
- Pnliprp2 (pancreatic lipase related protein 2)
- Pla2g6 (phospholipase A2 group VI)
- Pla2g5 (phospholipase A2, group V)
- Pla2g4a (phospholipase A2 group 4A)
- Pnpla7 (patatin like domain 7, lysophospholipase)

GO term: phosphatidylcholine catabolic process
The chemical reactions and pathways resulting in the breakdown of phosphatidylcholines, any of a class of glycerophospholipids in which the phosphatidyl group is esterified to the hydroxyl group of choline.
Identifier: GO:0034638
Synonyms: phosphatidylcholine breakdown; phosphatidylcholine catabolism; phosphatidylcholine degradation
Parent terms: is a phosphatidylcholine metabolic process; is a glycerophospholipid catabolic process
